Organism: Homo sapiens
Source: CellMarker 2.0
Tissue: Skeletal muscle
Condition: normal

Marker genes (4):
- MYOD1 (myogenic differentiation 1): experiment (PMID 30922843)
- PAX7 (paired box 7): experiment (PMID 30922843)
- SDC4 (syndecan 4): experiment (PMID 30922843)
- VCAM1 (vascular cell adhesion molecule 1): experiment (PMID 30922843)

Cell type: Muscle satellite cell, Skeletal muscle
Cell Ontology: CL:0000514
Papers: High-Dimensional Single-Cell Cartography Reveals Novel Skeletal Muscle-Resident Cell Populations. Molecular cell 2019 (PMID 30922843)
